Organism: Homo sapiens
Source: miEAA, NPInter mature

microRNAs (121):
- hsa-miR-103a-2-5p
- hsa-miR-106a-3p
- hsa-miR-106b-3p
- hsa-miR-107
- hsa-miR-10a-3p
- hsa-miR-1183
- hsa-miR-1208
- hsa-miR-1243
- hsa-miR-1255a
- hsa-miR-1255b-5p
- hsa-miR-1265
- hsa-miR-1271-5p
- hsa-miR-1279
- hsa-miR-1284
- hsa-miR-1289
- hsa-miR-1297
- hsa-miR-1299
- hsa-miR-130a-3p
- hsa-miR-1323
- hsa-miR-136-3p
- hsa-miR-137-3p
- hsa-miR-143-3p
- hsa-miR-151a-3p
- hsa-miR-153-3p
- hsa-miR-155-3p
- hsa-miR-16-1-3p
- hsa-miR-17-3p
- hsa-miR-182-3p
- hsa-miR-186-3p
- hsa-miR-190a-5p
- hsa-miR-190b-5p
- hsa-miR-203a-3p
- hsa-miR-205-3p
- hsa-miR-2054
- hsa-miR-20a-3p
- hsa-miR-20b-3p
- hsa-miR-2116-3p
- hsa-miR-218-1-3p
- hsa-miR-223-3p
- hsa-miR-23a-3p
- hsa-miR-23b-3p
- hsa-miR-25-3p
- hsa-miR-26a-2-3p
- hsa-miR-26b-3p
- hsa-miR-29b-1-5p
- hsa-miR-300
- hsa-miR-302a-3p
- hsa-miR-302c-3p
- hsa-miR-30a-3p
- hsa-miR-30d-3p
- hsa-miR-30e-3p
- hsa-miR-3128
- hsa-miR-3143
- hsa-miR-3163
- hsa-miR-3169
- hsa-miR-3171
- hsa-miR-3198
- hsa-miR-32-3p
- hsa-miR-320a-3p
- hsa-miR-320b
- hsa-miR-320c
- hsa-miR-320d
- hsa-miR-323a-3p
- hsa-miR-330-3p
- hsa-miR-338-3p
- hsa-miR-340-3p
- hsa-miR-363-3p
- hsa-miR-367-3p
- hsa-miR-369-3p
- hsa-miR-374a-3p
- hsa-miR-380-3p
- hsa-miR-381-3p
- hsa-miR-4280
- hsa-miR-4289
- hsa-miR-4291
- hsa-miR-4309
- hsa-miR-4310
- hsa-miR-4465
- hsa-miR-448
- hsa-miR-450b-3p
- hsa-miR-452-3p
- hsa-miR-486-3p
- hsa-miR-493-3p
- hsa-miR-494-3p
- hsa-miR-499a-3p
- hsa-miR-507
- hsa-miR-513b-5p
- hsa-miR-519d-3p
- hsa-miR-520g-3p
- hsa-miR-520h
- hsa-miR-526b-3p
- hsa-miR-539-5p
- hsa-miR-541-3p
- hsa-miR-543
- hsa-miR-548a-3p
- hsa-miR-548c-3p
- hsa-miR-548e-3p
- hsa-miR-548f-3p
- hsa-miR-548g-3p
- hsa-miR-548o-3p
- hsa-miR-548p
- hsa-miR-548t-5p
- hsa-miR-548u
- hsa-miR-548x-3p
- hsa-miR-557
- hsa-miR-568
- hsa-miR-587
- hsa-miR-595
- hsa-miR-602
- hsa-miR-606
- hsa-miR-628-3p
- hsa-miR-636
- hsa-miR-655-3p
- hsa-miR-665
- hsa-miR-875-3p
- hsa-miR-889-3p
- hsa-miR-92a-1-5p
- hsa-miR-92b-3p
- hsa-miR-93-3p
- hsa-miR-943
- hsa-miR-96-3p

microRNA set: DOCK9
